Organism: Homo sapiens
Source: DisGeNET, all sources
Class: Finding

Score 0.3 or more (26):
- TAC1 (tachykinin precursor 1)
- CACNA1D (calcium voltage-gated channel subunit alpha1 D)
- ADORA1 (adenosine A1 receptor)
- AGT (angiotensinogen)
- CHRM2 (cholinergic receptor muscarinic 2)
- CRH (corticotropin releasing hormone)
- CYP1A1 (cytochrome P450 family 1 subfamily A member 1)
- CYP2D6 (cytochrome P450 family 2 subfamily D member 6 (gene/pseudogene))
- DRD2 (dopamine receptor D2)
- EDN1 (endothelin 1)
- EDN2 (endothelin 2)
- EDN3 (endothelin 3)
- GCG (glucagon)
- GNAI2 (G protein subunit alpha i2)
- GNRH1 (gonadotropin releasing hormone 1)
- HTR1A (5-hydroxytryptamine receptor 1A)
- KNG1 (kininogen 1)
- LHB (luteinizing hormone subunit beta)
- NTS (neurotensin)
- PDYN (prodynorphin)
- POMC (proopiomelanocortin)
- PRL (prolactin)
- TACR1 (tachykinin receptor 1)
- TRH (thyrotropin releasing hormone)
- UTS2 (urotensin 2)
- NISCH (nischarin)

Score 0.1 to 0.3 (34):
- MC4R (melanocortin 4 receptor)
- DST (dystonin)
- CACNA1C (calcium voltage-gated channel subunit alpha1 C)
- CACNA2D1 (calcium voltage-gated channel auxiliary subunit alpha2delta 1)
- SLC25A20 (solute carrier family 25 member 20)
- CASQ2 (calsequestrin 2)
- CAV1 (caveolin 1)
- FOS (Fos proto-oncogene, AP-1 transcription factor subunit)
- GLUL (glutamate-ammonia ligase)
- KCNH2 (potassium voltage-gated channel subfamily H member 2)
- KCNJ2 (potassium inwardly rectifying channel subfamily J member 2)
- KCNQ1 (potassium voltage-gated channel subfamily Q member 1)
- LMNA (lamin A/C)
- NPPA (natriuretic peptide A)
- PPARG (peroxisome proliferator activated receptor gamma)
- SCN9A (sodium voltage-gated channel alpha subunit 9)
- TSPYL1 (TSPY like 1)
- PAX8 (paired box 8)
- AGPAT2 (1-acylglycerol-3-phosphate O-acyltransferase 2)
- GNB5 (G protein subunit beta 5)
- USP18 (ubiquitin specific peptidase 18)
- BSCL2 (BSCL2 lipid droplet biogenesis associated, seipin)
- PPA2 (inorganic pyrophosphatase 2)
- HTRA2 (HtrA serine peptidase 2)
- PRKAG2 (protein kinase AMP-activated non-catalytic subunit gamma 2)
- LIPT1 (lipoyltransferase 1)
- MAGEL2 (MAGE family member L2)
- TRPM4 (transient receptor potential cation channel subfamily M member 4)
- QRICH1 (glutamine rich 1)
- COQ9 (coenzyme Q9)
- TMEM43 (transmembrane protein 43)
- SGO1 (shugoshin 1)
- BRAT1 (BRCA1 associated ATM activator 1)
- CAVIN1 (caveolae associated protein 1)

Score below 0.1, mostly text-mined (3):
- HCN4 (hyperpolarization activated cyclic nucleotide gated potassium channel 4)
- ANK2 (ankyrin 2)
- SCN5A (sodium voltage-gated channel alpha subunit 5)

Disease: Bradycardia
UMLS: C0428977
